# activation of GTPase activity (GO:0090630)

Organism: Caenorhabditis elegans
Source: WormEnrichr library GO Biological Process 2018
Set type: genes annotated to a Gene Ontology biological process

Genes (22):
- cnt-2 (Arf-GAP with ANK repeat and PH domain-containing protein cnt-2)
- eat-17 (Rab GTPase-activating protein eat-17)
- hgap-2 (Ral GTPase-activating protein subunit alpha/beta N-terminal domain-containing protein;Rap-GAP domain-containing protein)
- rbg-3 (Rab-GAP TBC domain-containing protein)
- rhgf-2 (DH domain-containing protein)
- rund-1 (RUN domain-containing protein)
- syd-1 (Rho GTPase-activating protein syd-1)
- tbc-10 (Rab-GAP TBC domain-containing protein)
- tbc-11 (Rab GTPase-activating protein tbc-11)
- tbc-12 (Rab-GAP TBC domain-containing protein)
- tbc-13 (TBC1 domain family member 13)
- tbc-14 (TBC1 domain family member 15)
- tbc-16 (Rab-GAP TBC domain-containing protein)
- tbc-17 (CRC domain-containing protein;Rab-GAP TBC domain-containing protein)
- tbc-18 (RUN and TBC1 domain-containing protein 3)
- tbc-19 (TBC1 domain family member 2B)
- tbc-2 (PH domain-containing protein)
- tbc-3 (Rab-GAP TBC domain-containing protein)
- tbc-6 (Growth hormone-regulated TBC protein 6)
- tbc-8 (Rab GTPase-activating protein tbc-8)
- tbc-9 (Rab-GAP TBC domain-containing protein)
- tbck-1 (TBC domain-containing protein kinase-like protein)
